Organism: Homo sapiens
Source: Harmonizome dataset HMDB Metabolites of Enzymes
Set type: metabolite
Association: protein-metabolite associations by manual literature curation
Measurement: association by literature curation

Genes (34):
APOA1, APOA4, APOA5, APOB, APOC3, APOE, CD36, CEL, CES1, CETP, CPT1A, CPT1B, CPT2, DGAT1, DGAT2, LIPA, LIPC, LIPE, LIPF, LIPG, LPL, MGLL, MOGAT1, MOGAT2, MOGAT3,
MTTP, P4HB, PLB1, PNLIP, PNLIPRP1, PNLIPRP2, PNPLA3, PNPLA4, SLC27A1

Gene set: TG(22:1(13Z)/o-18:0/22:4(7Z,10Z,13Z,16Z))
Link: http://www.hmdb.ca/metabolites/HMDB51909
